GO term: lncRNA processing
Species: Mus musculus
Database: Gene Ontology annotations
Description: Any process involved in the conversion of one or more primary lncRNA transcripts into one or more mature lncRNA molecules.
Identifier: GO:0180035
Parent terms: is a RNA processing
Child terms with annotated genes: co-transcriptional lncRNA 3' end processing, cleavage and polyadenylation pathway (1)
Aspect: biological process
Evidence codes: ISO sequence orthology

Genes annotated directly (3):
- Tmt1a3 (thiol methyltransferase 1A3): involved in, ISO
- Parn (poly(A)-specific ribonuclease (deadenylation nuclease)): involved in, ISO
- Tmt1a (thiol methyltransferase 1A1): involved in, ISO

Further genes annotated to more specific terms (1):
Zcchc8
